FOXR2 (Homo sapiens): relations recorded in curated interaction databases

FOXR2 interacts with ARHGAP1 (IntAct/BioGRID) [PMID 26186194, 28514442, 33961781]; ARNT (IntAct/BioGRID) [PMID 25609649, 26186194, 28514442, 33961781]; BRD8 (IntAct/BioGRID) [PMID 26186194, 28514442, 33961781]; CCNC (IntAct/BioGRID) [PMID 32296183]; CHMP4A (BioGRID) [PMID 33961781]; DMAP1 (IntAct/BioGRID) [PMID 26186194, 28514442, 33961781]; DYRK1A (IntAct/BioGRID) [PMID 25609649]; EIF2B1 (BioGRID) [PMID 26186194]; EP400 (IntAct/BioGRID) [PMID 25609649, 26186194, 28514442, 33961781]; EPC1 (IntAct/BioGRID) [PMID 26186194, 28514442, 33961781]; EPC2 (IntAct/BioGRID) [PMID 26186194, 28514442, 33961781]; FOXN3 (IntAct/BioGRID) [PMID 25609649]; FOXO6 (BioGRID) [PMID 25609649]; ING3 (IntAct/BioGRID) [PMID 26186194, 28514442, 33961781]; KAT5 (IntAct/BioGRID) [PMID 26186194, 28514442, 33961781]; KRT76 (IntAct/BioGRID) [PMID 32296183]; MAX (IntAct/BioGRID) [PMID 25609649, 28514442, 33961781]; MBTD1 (IntAct/BioGRID) [PMID 26186194, 28514442, 33961781]; MEAF6 (IntAct/BioGRID) [PMID 26186194, 28514442, 33961781]; MORF4L1 (IntAct/BioGRID) [PMID 26186194, 28514442, 33961781]; MORF4L2 (BioGRID) [PMID 26186194]; MRGBP (IntAct/BioGRID) [PMID 26186194, 28514442, 33961781]; MYC (IntAct/BioGRID) [PMID 25609649, 26186194, 28514442, 33961781]; NME2P1 (IntAct/BioGRID) [PMID 26186194, 28514442, 33961781]; PEF1 (IntAct/BioGRID) [PMID 25416956, 31515488, 32296183].
FOXR2 interacts with POLR1C (IntAct/BioGRID) [PMID 32296183]; POMP (IntAct/BioGRID) [PMID 26186194, 28514442, 33961781]; PSMA5 (IntAct/BioGRID) [PMID 25609649]; PSMG1 (IntAct/BioGRID) [PMID 28514442, 33961781]; PSMG2 (IntAct/BioGRID) [PMID 26186194, 28514442, 33961781]; RCBTB1 (IntAct/BioGRID) [PMID 25609649]; RUVBL1 (BioGRID) [PMID 26186194]; RUVBL2 (IntAct/BioGRID) [PMID 28514442]; SIM2 (IntAct/BioGRID) [PMID 26186194, 28514442, 33961781]; SUV39H1 (IntAct/BioGRID) [PMID 23455924]; TADA1 (IntAct/BioGRID) [PMID 26186194, 28514442, 33961781]; TAF5L (IntAct/BioGRID) [PMID 26186194, 28514442, 33961781]; TRRAP (IntAct/BioGRID) [PMID 25609649, 26186194, 28514442, 33961781]; TXNRD2 (IntAct/BioGRID) [PMID 26186194, 28514442, 33961781]; VPS72 (IntAct/BioGRID) [PMID 26186194, 28514442, 33961781]; YEATS4 (IntAct/BioGRID) [PMID 26186194, 28514442, 33961781].